Organism: Homo sapiens
Source: miEAA, miRPathDB Reactome mature

microRNAs (13):
hsa-let-7e-3p hsa-miR-124-3p hsa-miR-125b-5p hsa-miR-155-5p hsa-miR-27a-3p hsa-miR-27b-3p hsa-miR-324-3p hsa-miR-33a-5p hsa-miR-4707-3p hsa-miR-5007-5p hsa-miR-662 hsa-miR-6749-5p hsa-miR-7848-3p

microRNA set: Metabolism of lipids
